Organism: Homo sapiens
Source: Harmonizome dataset CCLE Cell Line Gene CNV Profiles
Set type: cell line
Association: gene-cell line associations by copy number variation of gene across cell lines
Measurement: copy number variation by microarray

High copy number (497):
NAT8B, SH3RF2, PLAC8L1, RBM27, LARS1, SH3RF3, PRELID2, GRXCR2, ALMS1P1, FTX, FAM169BP, IGF1R, SPATA31J1, PABPC1L2B, NAP1L6P, PABPC1L2A, FLJ20518, RPS7P5, CDX4, NAP1L2, RPS26P11, MYLK3, VPS35, ORC6, TLCD3A,
MRM3, GEMIN4, DBIL5P, SULT1C3, NALF2, MAP2K4P1, CHRM3, ACOXL, RTL5, FLJ44635, ERCC6L, PIN4, RPS4X, NXN, XIST, SLC5A7, SULT1C2, SULT1C4, SULT1C5P, PJA1, LINC00923, TSIX, PPP2R2B-IT1, LIMS1, PHKA1,
CITED1, NHSL2, GDPD2, DLG3, CXCR3, GCNA, INGX, OGT, JPX, CCDC138, RANBP2, EDAR, AWAT1, P2RY4, RAB41, ARR3, KIF4A, PDZD11, CHIC1, ARRDC4, GCC2, HDAC8, ZC3H12B, LAS1L, FRMD8P1,
MIR4267, DRG1, MIR1208, MIR1468, EIF4ENIF1, DIAPH2, POU4F3, PISD, DKFZp434L192, TEX11, MED12, NLGN3, ITGB1BP2, ZMYM3, SNX12, IL2RG, GJB1, FOXO4, CXorf65, NONO, TAF1, LOC100132741, LINC00891, SH3RF3-AS1, MIR4265,
MIR4266, MIR676, AWAT2, OTUD6A, PRR14L, DEPDC5, MTAP, SRD5A2, GPR151, LETR1, LINC00924, PIK3IP1, PATZ1, SFI1, FAM174B, LOC650226, EDA2R, RGMA, C15orf32, ST8SIA2, LINC00930, AMER1, ASB12, TMPRSS11E, ZC4H2,
HEPH, ADRB2, DGAT2L6, EFNB1, TCERG1, METTL15, ODF4, PHKG1, SUMF2, MIR1207, MIR223, MTMR8, ARHGEF9, SPIN4, SLC7A3, MIR3928, RNF185, INPP5J, PLA2G3, EDA, MIR3175, MALL, NPHP1, SMTN, SELENOM,
ASB9P1, LOC100507217, NUPR2, CHCHD2, LOC100507334, MTLN, SNORA15, CCT6A, PSPH, NIPSNAP2, MRPS17, SEPTIN14, ZNF713, VSIG4, SMYD4, MIR1206, MIR9-3HG, RHCG, LINC00928, MIR9-3, CLEC18B, STARD8, YIPF6, LPA, PEX11A,
PLIN1, MESP2, WDR93, MESP1, ARPIN, MIR5094, ANPEP, ARPIN-AP3S2, AP3S2, TICRR, HDDC3, MAN2A2, SV2B, FURIN, FES, UNC45A, RCCD1, PRC1-AS1, PRC1, VPS33B, CHD2, FKBP9P1, MIR31, IFNE, RLBP1,
BLM, ABHD2, POLG, FANCI, MIR1972-1, MIR1972-2, MRPS11, MRPL46, NR2F2, MIR1469, AR, LINC02874, MIR1205, SLC8A1-AS1, IGBP1, MISP, PALM, LIMK2, DET1, MIR7-2, AEN, MIR1179, MIR3529, ISG20, MYOZ2,
PDXDC2P-NPIPB14P, MFGE8, KLHL8, HAPLN3, ACAN, IFNW1, IFNA4, IFNA21, IFNA7, IFNA14, IFNA17, IFNA5, IFNA6, KLHL9, LY86-AS1, IFNA13, IFNA2, IFNA8, IFNA1, ZNF71, KIF7, RPA1, MIR31HG, SPATA8, TRAM1L1,
MSN, SELENOS, SNRPA1, LOC100507472, IFNA22P, VPS53, LINC01278, IFNB1, MCTP2, NTRK3-AS1, OPHN1, LINC00592, ARLN, USP53, FABP2, CRTC3, LY86, LINC01061, IFNA16, KRT86, CASC8, NTRK3, KRT81, MIR4745, POU5F1B,
MIR3187, PTBP1, PLPPR3, IDH2, TUG1, KRT7, NGRN, HACD4, GABARAPL3, VSTM2A-OT1, VSTM2A, CFD, ELANE, PRTN3, AZU1, YTHDC1, METTL14, IFNA10, ZNF710, KRT74, KRT71, KRT82, KRT75, LRRK1, SLCO3A1,
CES1P1, CIB1, SEMA4B, GDPGP1, TTLL13, LOC401134, ALDH1A3, MORC2-AS1, LOC645513, TM2D3, KISS1R, MORC2, SYNPO2, VOPP1, LANCL2, ZNF774, CHSY1, CEP170P1, AFF1, SEC24D, SNORA24, SNHG8, KRT5, KRT6B, KRT6A,
KRT84, SCFD2, LINS1, ASB7, R3HDM4, MIR4714, OR4F15, COX18, TARS3, OR4F6, NDST3, PCSK6, ANKRD36B, CXCL3, PPBPP2, PRSS12, MED16, CXCL1, PF4V1, KRT6C, IQGAP1, SYNM, SULT1E1, CSN2, CSN1S1,
KRT83, LRRC28, TTC23, STATH, HTN3, HTN1, CSN1S2AP, PPBP, CXCL5, PF4, LYSMD4, OSBP2, ANKRD17, PVT1, DNM1P46, SPATA41, SMR3B, PGPEP1L, MEF2A, CXCL8, CXCL6, LOC728040, AFM, SULT1B1, UGT2A1,
CSN1S2BP, PRR27, UGT2A2, FDCSP, ODAM, CSN3, OPRPN, ADAMTS17, CABS1, OR4F13P, SEC61G, CERS3, LOC283922, AFP, ALB, OR5H1, OR5AC2, OR5H14, OR5H15, GABRR3, MUC7, SMR3A, PCDH18, OR5H6, MIR1204,
RASSF6, FIP1L1, TMPRSS11D, ARL6, OR5K1, MIR3152, OR5K2, CLDND1, GPR15, CPOX, ZNF16, ST3GAL6-AS1, EGFR-AS1, LNX1, LOC100130849, KRT85, OR5K4, RIOX2, OR5H2, CRYBG3, OR5K3, GLOD4, TMPRSS11A, TMPRSS11BNL, TMPRSS11B,
FTLP10, TMPRSS11GP, RRAGA, SCARNA8, EGFR, ST3GAL6, RPS6, MIR4473, ACER2, MIR491, PRMT2, MIR4474, PLIN2, HAUS6, MLLT3, SH3GL2, ADAMTSL1, TTC39B, LOC389705, PSIP1, DCBLD2, CER1, NFIB, DENND4C, SLC24A2,
CCDC171, S100B, FOXD4, TYRP1, MIR3147, SPPL2C, SNAPC3, DOCK8-AS1, ZNG1A, ZNF479, GUSBP10, FAM226A, FAM226B, LINC00583, MAPT-IT1, MAPT-AS1, FREM1, RNU6-35P, CANX, CNTLN, LURAP1L, ZNF716, SOWAHC, MPDZ, ARHGEF38-IT1,
MYC, PPA2, KIT, OR52N1, ZDHHC21, STH, DIP2A, KBTBD3, AASDHPPT, LINC01235, SEPTIN10, BNC2, THAP6, RCHY1, MIR944, G3BP2, SYT14P1, LOC550113, USO1, MSANTD4, GSX2, CRHR1

Low copy number (490):
MTM1, RHEX, LINC00900, ZNF649, ACSS3, CADM1, ATG4A, NOS1, FBXO21, GCH1, AAGAB, IQCH, EPHA2, LINC00457, MAPK10, NPIPB5, SMG1P1, FNIP2, KIAA0825, TFEC, SUGP1, MAU2, RAF1, ADCY10P1, ANKRD30A,
ZSWIM3, ACOT8, ACTN2, KLRB1, OSTC, IGSF9B, SPANXN3, CABIN1, CD46, TRPA1, GAR1, RRH, PITX2, ENPEP, CFI, C4orf51, MMAA, GYPA, HHIP-AS1, ABCE1, HHIP, LINC01095, LEF1-AS1, ETNPPL, RPL34,
IFT88, OR2T5, CCSER1, LRIT3, MIR100, MIRLET7A2, EXOC5, LSM6, MIR1243, OTUD4, TMEM184C, FAM241A, AP1AR, TIFA, ANAPC10, CYP2U1, SGMS2, ME2, HADH, SMAD3, LOC100506085, MIR4493, BSX, LOC341056, HSPA8,
CRTAM, CLMP, PLA2G12A, CASP6, SEC24B-AS1, BANK1, PSMA3-AS1, ARSJ, MIR125B1, BLID, LINC00616, SLC7A11-AS1, NOCT, ANKRD50, TLCD5, EDNRA, INSYN2A, NEUROG2, MIR367, MIR302C, MIR302B, MIR302A, MIR302D, LARP7, TRIM29,
OAF, LOC649133, POU2F3, PP12613, ANXA5, SMIM43, TBCEL, UGT8, MIR577, JHY, ELAC1, C4orf33, FAT4, MIR2054, PAPSS1, NEGR1, MAMLD1, FAM149A, OR8D4, OR6X1, OR6T1, OR4D5, TMEM225, OR10S1, OR6M1,
VWA5A, OR8G2P, DAPP1, ADH7, MTTP, LOC256880, LAMTOR3, DDIT4L, H2AZ1, DNAJB14, TRMT10A, C4orf17, ADH1B, OR10G4, OR10G9, LOC100130872, SPON2, TRPC7, SLC7A11, NPS, MIR100HG, MAD2L1, FOXI2, CXXC4, SMAD1,
CCNA2, EXOSC9, OR8B8, OR8B2, OR8D2, OR8B3, OR8G5, OR8G1, OR8B4, OR8D1, PANX3, FYRD1, SIAE, ZGRF1, OR8B12, OR8A1, HEPACAM, HEPN1, SPA17, VSIG2, ESAM, NRGN, SC5D, MIR1973, SEC24B,
TECTA, GUSBP5, SMARCA5, SAXO1, GATAD2A, ZNF202, OR10G7, OR10G8, HSPA4L, PLK4, SLC25A31, INTU, MFSD8, ABHD18, MIR3684, EIF4E, METAP1, ADH1A, ADH5, ADH4, PCNAP1, IL21, CETN4P, BBS12, IL2,
BBS7, SPRY1, MAEA, FGF2, NUDT6, LINC01091, CISD2, CCDC15, CENPE, PCDH10, ROBO4, TMEM218, MSANTD2, APP, LEF1, COL25A1, USP38, FEZ1, FOCAD, KSR2, PCDH11X, MCUB, PDE5A, PRDM5, TNIP3,
LOC340017, GYPE, PUS3, HYLS1, PATE4, STT3A, PATE1, PATE2, ACRV1, CHEK1, PATE3, ADH6, BLTP1, CTBP1-DT, KIRREL3-AS3, MIR3167, BDH2, MIR3182, DUX4L7, ROBO3, ALPK1, PGRMC2, RPUSD4, SIRAL1, SRPRA,
FOXRED1, RPL34-DT, GSEC, EMCN, DDX25, CPLANE2, ARHGEF19, GRIA2, SLC9B2, EGF, HEATR4, EI24, LOC100507053, ADAD1, ELF2, GRAMD1B, TACR3, GLRB, SLC9B1, PLRG1, FGA, FGG, NPY2R, SLC7A2, PDGFC,
FBXO42, KIRREL3-AS2, ST3GAL4, TIRAP, DCPS, MANBA, ADAMTS15, ZBTB44, ST14, APLP2, NFRKB, TMEM45B, PRDM10-DT, PRDM10, LINC00499, TENM2, KANK4, LARP1B, SENCR, KCNJ1, STPG2, ADH1C, FLI1, CDON, RBM46,
LRAT, SFRP2, TLR2, RNF175, CSRNP3, SNORD73A, FGB, PRSS48, GBX2, ASB18, TDO2, GUCY1B1, ASIC5, TET2, BIN1, MAP9, KCNJ5-AS1, THYN1, ACAD8, JAM3, VPS26B, MRGPRX1, ARHGEF12, NFKB1, FREM3,
ANKK1, NCAM1-AS1, TRNT1, TMPRSS5, MIR4301, NDNF, CLDN25, PABPC4L, SIPA1L3, ANXA2P1, SLC10A7, ETFDH, C4orf46, PPID, C10orf90, TIGD4, SH3D19, RPS3A, B3GAT1, SCLT1, MIR3688-1, MIR3688-2, GASK1B, SNCA-AS1, MMRN1,
ARHGAP32, KCNJ5, MIR605, NCAPD3, GLB1L3, NDST4, UBE2D3, SNX19, NXPE2, ZMIZ1, TTC12, CRBN, MIR4789, ZW10, HTR3A, USP28, SLC37A2, TMEM144, MND1, TRIM2, RXFP1, FHIP1A, RAP1GDS1, BARX2, GLB1L2,
MIR3140, MIR4453, MIR4453HG, HTR3B, ADAMTS8, SPATA19, PDHA2, REXO2, CELSR1, IL5RA, NXPE4, MAB21L2, GAB1, RAPGEF2, SNCA, AFG2A, FHDC1, NNMT, ZNF827, GRAMD4, NAF1, ITGB1, ARHGEF38, TMEM132B, DCHS2,
BMPR1B, RALYL, SMARCAD1, LOC100128239, NXPE1, ATOH1, MIR4697, C11orf71, RBM7, SORL1, TMEM154, ZBTB16, TMEM131L, ARFIP1, GUCY1A1, TP53AIP1, B3GAT1-DT, NBDY, UBASH3B, DRD2, TMA16, TKTL2, STK32B, CTBP1, TRPC3,
NCAM1, CACNA2D3, KDM6A, PDLIM5, CCNE1, ANP32CP, FBXW7, UROS, MIR4484, BCCIP, LINC01260, PKIG, SERINC3, ELOVL6, CADM2, NPY1R, NPY5R, SYNE1, TSPAN5, DHX32, ANK2, NRP1, PIP5K1B, GK3, MIR578,
MSMO1, MIR548G, FAM218A, SPMIP2, TRIM61, ADA, KLHL2, TRIM60, APELA, ERG, HPGDS, TMEM192, BCAT1, GRIK4, LPP, PKNOX2, KIRREL3, CAMK2D, ETS1, CYFIP1, THSD7B, NCKAP5, DCLK2, TLL1, ATP8A2,
CPE, CFAP97, ANXA10, DDX60, CBR4, UBE2E2, HPF1, AADAT, DIO2-AS1, LRP2BP, ANKRD37, SLC25A4, DDX60L, SH3RF1, HSP90AA6P

Set: KYSE450
disease: carcinoma, squamous cell (Cell Line Ontology, CLO_0007134)
